Factor: Kdm5c (lysine demethylase 5C)
Organism: Mus musculus
Source: ChIP-Atlas target genes
Method: ChIP-seq peaks within 1 kb of the transcription start site, averaged over public experiments; at most 1,000 genes are listed

Genes ranked by mean peak score (1000):
Micu2, Oasl1, Stag3, Gpc2, Zcwpw1, Cc2d1a, Brme1, Kmt5b, Asmt, Aip, Cltc, Eif5a2, Uqcc2, Cmc1, Msh4, Sfi1, Hdac2, Meiosin, Lypd4, Dmrtc2, Mepce, Cetn3, Kbtbd6, Gm17266, Gtf2f2,
Tcam1, Cops7a, Ciart, Ptprs, Sspn, Spop, Meioc, Zfp280d, Sox30, Senp5, Kdm3a, Ercc6, Mov10l1, Tasor, Zfp623, Spata22, Gpr176, Slc33a1, Prr19, Dhx40, Capn10, Rheb, Syce1, Hormad1, Lipe,
Saysd1, Hoga1, Sycp3, Smc1b, Kbtbd7, Vps16, Pced1a, Mga, Pus7l, Irak4, Tex19.1, Igf2r, Mfsd1, Ptpdc1, Tmem230, Coa3, Cntd1, Rps6ka5, Smarca5, Zpbp2, Morc3, Smg1, Vps29, Rad9b, Eif4a1,
Parp11, Mtcl2, Mapk8, Trmo, Rnf212, Gnb2, Gpat2, Tmem185b, Med31, 4930563E22Rik, Tfdp1, Rps29, Rab8a, Ccdc166, Hexa, Rnf212b, Mrs2, Gm2237, Rnf17, Smap1, Tdrd12, Trim62, E2f6, Cyb5b, Retreg2,
Cnppd1, Rabl6, Bcl7b, Trim44, Ube2q1, Letm2, Ndufaf4, Gpr180, Stk31, Cmtr2, Nktr, Clk4, BC049762, Dnajc27, Disp2, Wsb1, Tmem109, Dcp2, Dux, Agbl3, Sil1, Ncapg2, Zscan18, Clns1a, Pbx3,
Ccdc167, Tmed3, Rad50, Sec23ip, Supv3l1, Wdr81, Zfp956, Mllt1, Krabd3, Epg5, Pnpo, Fzd3, Washc2, Obi1, Slc25a31, Ctxn1, Mtx3, Zfp438, Top6bl, Ddah1, Them6, Nsun3, Nudt9, Lonrf1, Pom121,
Ercc6l2, Prr23a2, Agpat5, Tbccd1, Dnajb11, Hsph1, Hsf5, Zfp655, Iho1, Bcas2, Naxe, Tsnax, Plekhg4, Abca3, Abca17, Rnf130, Nr3c1, Slc38a9, Nr1d1, Selenok, Ehd1, Kash5, Dgat2, Ddx4, Tanc2,
Dnajc16, Efna3, Trim28, Ilf3, Rfc1, 1700018B08Rik, Rpp38, Rbm46, Osgep, Apex1, Sae1, Usp36, Hyou1, Zkscan2, Nek9, Ddx52, Piwil2, Matcap1, Zfp451, Mical3, Gpn3, Fam216a, Scg3, Dnajb3, Vps11,
Podxl2, Smc5, Rnf145, Cox5b, Bcl6b, Ankrd31, Eif5a, Nuak2, Trip4, Gm10406, Tmem181a, Kbtbd12, Adnp, Cpn1, Gm3752, Gdpd1, Stpg2, Nhlrc1, Gtf2ird2, Tmem108, Abcc10, Tex12, Gm3739, U2surp, Kdm5c,
Gcfc2, Zbtb43, Rps11, Tasor2, Tle7, Lrrc8a, Kif2a, Btbd9, Plod2, Trappc10, Vps4b, Chst12, Prxl2a, Agfg2, Cntln, Anapc11, Alyref, Bin2, Fut2b, Zbtb40, Tesmin, Ciao2a, Vmn2r4, Mns1, Mfsd2b,
Amdhd2, Tssk6, Ndufa13, Acat1, Odad1, Mob1a, Efcab8, Ube2b, Nrxn1, Ankrd37, Ugp2, Shcbp1l, Ubqln1, Romo1, Nfs1, Ogt, Gemin4, Dbil5, Med11, Morc2a, Pcbp1, Zfp334, Fkbp6, Ift70a1, Xtbd1,
Apc, Ap1ar, Telo2, Zfp707, Sdf4, B3galt6, Cycs, Ddx17, Ttyh3, Zfp661, Pcmtd2, Kif13a, Gdi2, Hdhd3, Usp37, Cnot9, Wdr38, Pnkd, Snca, Gabpb2, Pus3, Ddx25, Wbp2nl, Usp16, Fbxo33,
Tomm20, Pfn4, Ddx43, Sgf29, Calcoco1, Wrnip1, Etv2, Wipi1, Tdrkh, Pemt, Akap11, Ppp1r3d, Fam217b, Casp7, Ggct, Coq8a, Klf14, Troap, Mrpl23, Ece1, Rsad1, Mesp2, Drg2, Entpd6, Tram1,
Vav2, Ctsc, Adissp, Prkar2a, Phf7, Bap1, Tsc22d1, Cmklr1, Ccnb1ip1, Fitm2, Tmem42, Map10, Slc25a42, Sec61a1, Ifrd2, Cdk5rap3, Abcc5, Prdm2, Cnot8, Duoxa2, Duox2, Mael, Oxsm, Taf1c, Fancl,
Akip1, Ssbp4, Gm3667, Rnh1, 2610042L04Rik, Laptm4a, Zfp94, Jtb, H2bc4, H2ac6, Otulin, Pdcd7, Gm3500, Pramel1, B3galt4, Dnajc1, Ctnnd1, Btbd18, Tial1, Boll, Sack1g, Dbp, Slc36a1, Oxct2b, Hsf2bp,
Shmt1, Psme3, Liph, Neto2, Snrpg, Gm4779, 8030474K03Rik, Txndc17, Calr3, 4933427D14Rik, 1700030K09Rik, Itfg2, Mrps18c, Helq, Mesd, Tbrg1, Rpl10l, Ppm1a, Tcerg1, Slc60a2a, Mfap3l, Btbd7, Lhpp, Pogk, Rrp1,
Ckap5, Paqr9, Osbpl5, Rpp14, Rpl37a, Htd2, Zmym6, Glrx5, Rrs1, Atl3, Timm9, Hormad2, 2700049A03Rik, 4930447C04Rik, Psat1, Atf7, H2bc27, Tmub1, Ldah, Zpbp, Vars1, Nifk, D17H6S56E-5, Sdad1, Slc35e3,
Sike1, Rnf40, Cfap119, Cdk6, H2bc7, H2ac7, Pms2, Nfe2l2, Atp6v0e2, Aimp2, Tdrd9, D2hgdh, Alpk1, Tbc1d7, Rnf113a2, Reep4, G6pc3, Adam15, Dyrk1b, Use1, Sycp2, Isoc2a, Zfp775, Mycbp2, Tmem250,
Pnldc1, Ctnna3, Csk, Atp5mc2, Ulbp1, Pts, Ifrd1, Trim35, Gm128, Adamts17, Zfyve16, Rbck1, Zc3h15, Smpdl3b, Atp6v1h, Cfap97, B9d1, Exosc10, Nr1d2, Spint2, Prdx6, Ahi1, Utp25, Syne3, Susd1,
Rmdn1, Cep41, Arpc3, Klhl22, Irf8, Wdr82, Kdm8, Pde4a, Hjurp, A730008H23Rik, Rcbtb1, Nup210l, Adad2, Gm5148, Kcnb1, Caprin2, Tmem25, Slc6a16, Alpl, Arhgdia, Psma8, Dynlt2a2, Dynlt2a3, Slc35b3, Nubp1,
Ddx10, Uhrf2, Pkd2l2, Fem1al, Adh5, Pbk, Ppp1r3c, Chaf1b, Rasef, Mafk, D1Pas1, Prr23a1, Fem1a, C030006K11Rik, Zfp286, Ccdc158, Uqcc6, Hdhd2, Mars2, Gm3636, Clptm1l, Rrn3, Adad1, Lrrc51, Znrf2,
Zfp692, Lrrc58, Ppm1h, Gm3411, Afap1, Grpel2, Gnaz, Man1a2, Srpk1, Elovl4, Vps33a, Tmem11, Nkapl, Btg3, Bola1, Virma, Ttc13, Nob1, Med17, Cdkl2, Arv1, Mybbp1a, Man1b1, Hes6, Tmem41b,
Abl2, Ubxn4, Bmyc, Fnta, Slc38a3, Stard4, Utp23, Selenos, Dhrs13, Trmt5, Slc38a6, Calhm6, Zmynd15, Rps6kl1, Marchf3, Smg9, Asph, Scfd2, Irak1bp1, Polr2j, Usp47, Ttc32, Mri1, Mrm1, Ndc80,
Ydjc, Smarcd2, Chmp2a, Ccdc116, Trim52, Lyplal1, Fbrsl1, Zfp981, Zbtb44, Vamp9, Gdpd4, Frmd4a, Ndufaf5, Esf1, Ska3, Mrpl57, Suz12, Tcte3, Camk2d, Tmem70, Serf1, Zc3h10, Spmip4, Slc25a46, Plpp6,
Slc75a1, Spata6l, Slc25a51, Pebp1, Rubcn, Actr6, Polr3a, Hilpda, Polr3k, Tomt, Smim10l1, Lamtor1, Fam111a, Adarb1, BC003965, Cfdp1, Gm3696, Adat1, Entpd4b, Entpd4, Tfam, Tmem80, Deaf1, Fntb, Rsl1d1,
Wars2, Ttf2, Psmc3ip, Tmed4, Oxct2a, Clcn3, Thg1l, Stx4a, Rnf157, Poli, Ank2, Rbm44, Fyco1, Basp1, Aco1, Riok1, Cd109, Cage1, Usp31, Kmt2d, Egf, Dcp1a, Cdv3, St8sia4, Spdye4b,
Rbak, Gnb1l, Pgcka1, Polr1has, Polr1h, Ermard, Ints10, H2bc6, Ermardl2, Cpeb1, Pdrg1, H3c7, H2bc9, Rab6a, Polr2e, Gaa, Pdzrn3, A430005L14Rik, Dph5, Ubp1, Pnmt, H2bc24, H2bc23, H2ac24, H2ac23,
Xrra1, Spcs2, Hinfp, H2-M3, Cdip1, Npas4, Klhl40, Hnrnpm, Commd9, Zc3h8, Nle1, Xpot, Taf4b, Prps1l3, Mipol1, Tatdn2, Tssk3, Fam229a, Arsb, Arhgap35, Tex11, Rbmxl2, H2bc15, H2ac15, Guf1,
Slc35a5, Fh1, Crppa, Atg3, Nampt, Map2k7, Ly6k, Klhdc4, Sfmbt1, Zfp64, Epb41l4b, Pip4p1, Usp39, Pcdhgc3, Specc1l, Zc3h18, Nudt16, Ddx18, Rfxap, Tfcp2, Slc25a32, Pdxp, Dcaf13, Zfp747l1, Tasp1,
Ilkap, Etfa, Spns1, Ggnbp1, Trip12, Fbxo36, Notch2, Slc9d1, Eid2b, Dcun1d2, Acbd5, Tmx1, Naf1, Ddhd2, Tra2b, Sdc1, Nmral1, Mrps9, Ubfd1, Ears2, Tle3, Ermardl1, Wdr62, Chordc1, Xrcc5,
Dtymk, Castor1, Acot6, Sycp1, Lig4, Atp6v0d1, Abhd13, Tomm34, Dazl, Maz, Slc7a9, Rcbtb2, Diablo, Slc39a10, Tubd1, Rps6kb1, Phf20, Immp2l, Dctpp1, Czib, Atp5f1d, U2af2, Rrp9, Parp3, Gipc1,
2310057M21Rik, Fbxl22, Aph1c, Tmem120b, Nol11, Gm3264, Cdk20, Cacng2, Bloc1s4, Mettl18, BC055324, Sumo2, Zfp696, Zfp869, Pccb, Ccdc62, Rad9a, Mpv17, Cog6, Atf6, Slc25a39, Gtf3a, Sppl2b, Lsm7, Tpp2,
Kmt2b, Gpatch4, Get1, Mcm3, Cdiptos, Cdipt, Ntmt1, H4c8, Zfp35, Stk35, Fnip2, Jagn1, Qdpr, Med4, H2bc12, H2ac12, Trmt61a, Mcrip1, Dclre1c, Slmap, Gnl2, Ccne2, Zfp287, Hacl2, Snrnp70,
Zfp951, Stx17, Ints7, Dtl, Ezh2, Cops8, Sh3bgrl2, Mkrn3, Rrm1, Tmed2, Ndufc2, Hemk2, Ap3m1, Adk, Zfp202, Rbm17, Siral2, Avpi1, Gipr, Rspry1, Psme3ip1, Det1, Susd4, Slc4a7, Nop58,
Focad, Fam98a, Arf6, Terb2, Patl2, Cul3, Zfp428, Selenow, Pofut2, Htr5b, H3c15, H3c14, Trnt1, Rrp1b, Maco1, Eif2b3, Bicd1, Gas2, Fancf, Me2, Atad3a, Rpusd2, Mtmr10, Trp53rka, Tbcd,
H2-Q9, H2-Q7, Fhip2a, Ahr, Trp53rkb, Atic, Xpnpep3, Uchl3, Tert, St13, Rptor, Mpv17l, Glcci1, Fyn, Xrcc2, Vta1, Tcea1, Rsrp1, Rap1gds1, Bloc1s1, H2bc13, H2ac13, Gchfr, Arrb2, Kctd7,
Wdhd1, Socs4, Chrac1, B2m, Nceh1, Bnip1, Zscan30, Spin1, Nudt18, Nrros, Mob1b, Fmnl3, Dhx32, Bcam, U2af1l4, Psenen, Mtf2, Mknk1, Rpf2, Gmnn, Mettl13, Piezo1, Aacs, Stt3b, Mlf1,
Apobec3, Zfp110, Henmt1, Gins3, Stat3, Ipo13, Dhx16, Sec24c, Cyp1b1, Gpaa1, Tram1l1, Rae1, Polr3b, Pls1, Zfp850, Gm13285, Ufsp1, Pacc1, Msra, Snx5, Mgme1, Gdpd5, Cdca7l, Bambi, Pdia4,
Mtfr1, Rbm12b1, Gdpgp1, Cib1, Acp5, Tmprss9, Gm13290, Gm13289, Fabp3, Zfhx4, Prlhr, Med6, Garre1, Zfp280c, Terb1, H2bc8, H2ac8, Eprs1, Sod1, Nat10, Cd274, Ccdc82, Gpr19, Errfi1, 4921504E06Rik,
Riok2, Ppan, Nrbf2, Nip7, Cog8, Rhbdd1, Ido1, Rbm26, Ercc5, Xrn2, Rec8, Mcph1, Tfb1m, Spred1, Timm17a, Ubac2, Nufip1, Gpalpp1, Spo11, Simc1, Fam185a, Crtc1, Ccdc146, Traip, Ptgr2
